Organism: Mus musculus
Source: miEAA, NPInter mature

microRNAs (2):
- mmu-miR-302c-3p
- mmu-miR-6339

microRNA set: D630029K05Rik
